Organism: Macaca mulatta
Source: Gene Ontology annotations
Aspect: cellular component
Evidence codes: IBA biological aspect of ancestor; IEA electronic annotation

Genes annotated directly (6):
- A0A1D5Q9P6: part of, IBA; IEA
- GTF2A1: part of, IEA; IBA
- GTF2A1L: part of, IBA; IEA
- GTF2A2: part of, IBA; IEA
- TBP (TATA-box binding protein): part of, IEA
- TBPL1 (TATA-box binding protein like 1): part of, IEA

GO term: transcription factor TFIIA complex
A component of the transcription machinery of RNA Polymerase II. In humans, TFIIA is a heterotrimer composed of an alpha (P35), beta (P19) and gamma subunits (P12).
Identifier: GO:0005672
Parent terms: is a RNA polymerase II transcription regulator complex; part of RNA polymerase II, holoenzyme
